MAP kinase activity (GO:0004707)
Caenorhabditis elegans, WormEnrichr library GO Molecular Function 2018

Set type: genes annotated to a Gene Ontology molecular function

Genes (19):
- C49C3.10 (Protein kinase domain-containing protein)
- dyf-5 (Serine/threonine-protein kinase dyf-5)
- F09C12.2 (Mitogen-activated protein kinase)
- F21F3.2 (Protein kinase domain-containing protein)
- gskl-2 (Protein kinase domain-containing protein)
- jnk-1 (Stress-activated protein kinase jnk-1)
- K11H12.9 (Protein kinase domain-containing protein)
- kgb-1 (GLH-binding kinase 1)
- kgb-2 (Stress-activated protein kinase JNK)
- mapk-15 (Mitogen-activated protein kinase 15)
- mpk-1 (Mitogen-activated protein kinase mpk-1)
- mpk-2 (Mitogen-activated protein kinase)
- pmk-1 (Mitogen-activated protein kinase pmk-1)
- pmk-2 (Mitogen-activated protein kinase pmk-2;mitogen-activated protein kinase)
- pmk-3 (Mitogen-activated protein kinase pmk-3;mitogen-activated protein kinase)
- sma-5 (Mitogen-activated protein kinase sma-5;Protein kinase domain-containing protein)
- Y106G6D.4 (Protein kinase domain-containing protein)
- Y106G6E.1 (Protein kinase domain-containing protein)
- Y51B9A.9 (Protein kinase domain-containing protein)
